Disease: Chronic Relapsing Experimental Autoimmune Encephalomyelitis
Species: Homo sapiens
Database: Rat Genome Database disease ontology annotations
Description: A chronic relapsing-remitting version of EAE, an experimental animal model for central nervous system demyelinating disease in which demyelination is extensive.
Identifier: DOID:9007752
Synonyms: chronic relapsing EAE; chronic relapsing experimental allergic encephalomyelitis; chronic relapsing-remitting EAE; CR-EAE; CREAE
Parent terms: is a Experimental Autoimmune Encephalomyelitis
Evidence codes: IMP mutant phenotype; ISO sequence orthology

Genes annotated directly (4):
- CCL2 (C-C motif chemokine ligand 2): ISO PMID:12098510
- NEFH (neurofilament heavy chain): ISO PMID:12742652
- PLP1 (proteolipid protein 1): IMP PMID:12811845
- SERPINE1 (serpin family E member 1): ISO PMID:17983428
